Organism: Homo sapiens
Source: Harmonizome dataset Guide to Pharmacology Chemical Ligands of Receptors
Set type: ligand (chemical)
Association: receptor-ligand (chemical) associations by expert curation
Measurement: association by literature curation

Genes (1):
ADRB1

Gene set: esmolol
A carboxylic ester that is methyl 3-(4-hydroxyphenyl)propanoate in which the hydrogen attached to the phenoic hydroxy group is substituted by a 2-hydroxy-3-(isopropylamino)propyl group. A cardioselective and short-acting beta1 receptor blocker with rapid onset but lacking intrinsic sympathomimetic and membrane-stabilising properties, it is used as the hydrochloride salt in the management of supraventricular arrhythmias, and for the control of hypertension and tachycardia during surgery. (Chemical Entities of Biological Interest Ontology, CHEBI_4856)
Link: http://www.guidetopharmacology.org/GRAC/LigandDisplayForward?ligandId=7178
